protein complex oligomerization
Mus musculus, miEAA, miRPathDB GO Biological process mature

microRNAs (5):
- mmu-miR-27a-5p
- mmu-miR-33-5p
- mmu-miR-378b
- mmu-miR-488-3p
- mmu-miR-669g
